Gene list: GOBP_T_CELL_RECEPTOR_SIGNALING_PATHWAY
Species: Homo sapiens
Database: MSigDB 2026.2.Hs, GO biological process
Description: T cell receptor signaling pathway
Exact source: GO:0050852

Members (145):
- BCAR1 (BCAR1 scaffold protein, Cas family member)
- BCL10 (BCL10 immune signaling adaptor)
- BTK (Bruton tyrosine kinase)
- BTN1A1 (butyrophilin subfamily 1 member A1)
- BTN2A1 (butyrophilin subfamily 2 member A1)
- BTN2A2 (butyrophilin subfamily 2 member A2)
- BTN2A3P (butyrophilin subfamily 2 member A3, pseudogene)
- BTN3A1 (butyrophilin subfamily 3 member A1)
- BTN3A2 (butyrophilin subfamily 3 member A2)
- BTN3A3 (butyrophilin subfamily 3 member A3)
- BTNL10P (butyrophilin like 10, pseudogene)
- BTNL2 (butyrophilin like 2)
- BTNL3 (butyrophilin like 3)
- BTNL8 (butyrophilin like 8)
- BTNL9 (butyrophilin like 9)
- BTRC (beta-transducin repeat containing E3 ubiquitin protein ligase)
- CARD11 (caspase recruitment domain family member 11)
- CBL (Cbl proto-oncogene)
- CBLB (Cbl proto-oncogene B)
- CCR7 (C-C motif chemokine receptor 7)
- CD160 (CD160 molecule)
- CD226 (CD226 molecule)
- CD247 (CD247 molecule)
- CD274 (CD274 molecule)
- CD276 (CD276 molecule)
- CD28 (CD28 molecule)
- CD300A (CD300a molecule)
- CD3D (CD3 delta subunit of T-cell receptor complex)
- CD3E (CD3 epsilon subunit of T-cell receptor complex)
- CD3G (CD3 gamma subunit of T-cell receptor complex)
- CD4 (CD4 molecule)
- CD80 (CD80 molecule)
- CD81 (CD81 molecule)
- CD86 (CD86 molecule)
- CD8A (CD8 subunit alpha)
- CD8B (CD8 subunit beta)
- CEACAM1 (CEA cell adhesion molecule 1)
- CLEC2A (C-type lectin domain family 2 member A)
- CLEC2B (C-type lectin domain family 2 member B)
- CLEC2D (C-type lectin domain family 2 member D)
- CSK (C-terminal Src kinase)
- CTLA4 (cytotoxic T-lymphocyte associated protein 4)
- DENND1B (DENN domain containing 1B)
- DGKZ (diacylglycerol kinase zeta)
- DUSP22 (dual specificity phosphatase 22)
- DUSP3 (dual specificity phosphatase 3)
- EIF2B1 (eukaryotic translation initiation factor 2B subunit alpha)
- EIF2B2 (eukaryotic translation initiation factor 2B subunit beta)
- EIF2B3 (eukaryotic translation initiation factor 2B subunit gamma)
- EIF2B4 (eukaryotic translation initiation factor 2B subunit delta)
- EIF2B5 (eukaryotic translation initiation factor 2B subunit epsilon)
- ERMAP (erythroblast membrane associated protein (Scianna blood group))
- EZR (ezrin)
- FCHO1 (FCH and mu domain containing endocytic adaptor 1)
- FGL1 (fibrinogen like 1)
- FYB1 (FYN binding protein 1)
- FYB2 (FYN binding protein 2)
- FYN (FYN proto-oncogene, Src family tyrosine kinase)
- GATA3 (GATA binding protein 3)
- GBP1 (guanylate binding protein 1)
- HHLA2 (HHLA2 member of B7 family)
- HLA-A (major histocompatibility complex, class I, A)
- HLA-DPB1 (major histocompatibility complex, class II, DP beta 1)
- HLA-DQB1 (major histocompatibility complex, class II, DQ beta 1)
- HLA-DRB1 (major histocompatibility complex, class II, DR beta 1)
- HLA-DRB3 (major histocompatibility complex, class II, DR beta 3)
- ICOSLG (inducible T cell costimulator ligand)
- IKBKB (inhibitor of nuclear factor kappa B kinase subunit beta)
- IKBKG (inhibitor of nuclear factor kappa B kinase regulatory subunit gamma)
- INPP5D (inositol polyphosphate-5-phosphatase D)
- ITK (IL2 inducible T cell kinase)
- ITPRIPL1 (ITPRIP like 1)
- KCNN4 (potassium calcium-activated channel subfamily N member 4)
- KHDRBS1 (KH RNA binding domain containing, signal transduction associated 1)
- LAG3 (lymphocyte activating 3)
- LAPTM5 (lysosomal protein transmembrane 5)
- LAT (linker for activation of T cells)
- LCK (LCK proto-oncogene, Src family tyrosine kinase)
- LCP2 (lymphocyte cytosolic protein 2)
- LGALS3 (galectin 3)
- LILRB4 (leukocyte immunoglobulin like receptor B4)
- LIME1 (Lck interacting transmembrane adaptor 1)
- MALT1 (MALT1 paracaspase)
- MAP3K7 (mitogen-activated protein kinase kinase kinase 7)
- MOG (myelin oligodendrocyte glycoprotein)
- NCK1 (NCK adaptor protein 1)
- NECTIN2 (nectin cell adhesion molecule 2)
- NFKBID (NFKB inhibitor delta)
- NFKBIZ (NFKB inhibitor zeta)
- PDCD1 (programmed cell death 1)
- PDCD1LG2 (programmed cell death 1 ligand 2)
- PDE4B (phosphodiesterase 4B)
- PDE4D (phosphodiesterase 4D)
- PHPT1 (phosphohistidine phosphatase 1)
- PIK3CA (phosphatidylinositol-4,5-bisphosphate 3-kinase catalytic subunit alpha)
- PIK3CD (phosphatidylinositol-4,5-bisphosphate 3-kinase catalytic subunit delta)
- PLCG1 (phospholipase C gamma 1)
- PLCG2 (phospholipase C gamma 2)
- PRAM1 (PML-RARA regulated adaptor molecule 1)
- PRKD2 (protein kinase D2)
- PRNP (prion protein (Kanno blood group))
- PTPN11 (protein tyrosine phosphatase non-receptor type 11)
- PTPN2 (protein tyrosine phosphatase non-receptor type 2)
- PTPN22 (protein tyrosine phosphatase non-receptor type 22)
- PTPRC (protein tyrosine phosphatase receptor type C)
- PTPRJ (protein tyrosine phosphatase receptor type J)
- PVRIG (PVR related immunoglobulin domain containing)
- RAB29 (RAB29, member RAS oncogene family)
- RBCK1 (RANBP2-type and C3HC4-type zinc finger containing 1)
- RC3H1 (ring finger and CCCH-type domains 1)
- RC3H2 (ring finger and CCCH-type domains 2)
- RFTN1 (raftlin, lipid raft linker 1)
- RIPK2 (receptor interacting serine/threonine kinase 2)
- RNF31 (ring finger protein 31)
- SH2D1A (SH2 domain containing 1A)
- SIVA1 (SIVA1 apoptosis inducing factor)
- SKAP1 (src kinase associated phosphoprotein 1)
- SLA2 (Src like adaptor 2)
- SLC39A6 (solute carrier family 39 member 6)
- SPPL3 (signal peptide peptidase like 3)
- STOML2 (stomatin like 2)
- TAOK3 (TAO kinase 3)
- TEC (tec protein tyrosine kinase)
- TESPA1 (thymocyte expressed, positive selection associated 1)
- THEMIS (thymocyte selection associated)
- THEMIS2 (thymocyte selection associated family member 2)
- THY1 (Thy-1 cell surface antigen)
- TNFRSF21 (TNF receptor superfamily member 21)
- TRAC (T cell receptor alpha constant)
- TRAF6 (TNF receptor associated factor 6)
- TRAT1 (T cell receptor associated transmembrane adaptor 1)
- TRBC1 (T cell receptor beta constant 1)
- TRBC2 (T cell receptor beta constant 2)
- TRDC (T cell receptor delta constant)
- TRGC1 (T cell receptor gamma constant 1)
- TRGC2 (T cell receptor gamma constant 2)
- TXK (TXK tyrosine kinase)
- UBASH3A (ubiquitin associated and SH3 domain containing A)
- UBE2N (ubiquitin conjugating enzyme E2 N)
- UBR2 (ubiquitin protein ligase E3 component n-recognin 2)
- VTCN1 (V-set domain containing T cell activation inhibitor 1)
- WNK1 (WNK lysine deficient protein kinase 1)
- ZAP70 (zeta chain of T cell receptor associated protein kinase 70)
- ZC3H12A (zinc finger CCCH-type containing 12A)
- ZNF683 (zinc finger protein 683)
